Organism: Homo sapiens
Source: Enrichr library Rummagene signatures
Set type: gene sets mined from supplementary tables of open-access papers
Resource: https://rummagene.com/

Labelled down (1347):
TRO, CCDC50, CDK15, SMC2, INSYN2B, H4C9, SNRPA1, CCDC181, YPEL1, CENPE, CACHD1, LY6K, TTF2, SMPDL3B, HMX2, NUDCD2, PHLDA1, CTBP2, TCP11L1, RAB3B, NDRG3, TCF3, MRPL17, FHOD3, DLX2,
GOT1, DUSP6, LRRC8C, CCDC74A, POPDC1, MBOAT2, CDR2, MRPL57, ODC1, ACTG1, CEP41, MLLT3, MTR, PITPNC1, ELOVL5, OIP5, FOXP1, MZT2A, MDC1, SRI, PLPP1, TAC1, RPL22L1, TMEM123, VDAC1,
BORA, NPM3, KNL1, UBE2C, DEPDC1B, ANO2, SAA1, TUBA1C, CLSPN, HK2, PALM2AKAP2, MTHFD1L, CAND2, NTRK1, RASGEF1A, PTMA, CD274, ANP32A, CR2, HMGB2, RNF157, H4C6, DZIP3, LIN7A, SPAG5,
GTF3C6, WDHD1, TMEM18, AFAP1L2, KIF17, ULBP2, H1-4, ANP32CP, ZFYVE21, PDGFRL, SENP3, PNMA2, JAM2, NOTUM, CALCA, H4C13, LNP1, PPP1R14C, POLR3G, SLC16A9, CHRNA5, RUBCNL, PRC1, CCNB2, AMIGO2,
ARHGAP19, HES7, SLC1A5, UCK2, GNG4, VCAN, ARL6IP6, BZW2, GDF11, LZIC, FOXM1, CCN1, H2BC11, H3C2, H2AC4, SLC36A4, JPH1, ZFAND4, CTDSPL, NUDC, NEXN, SLC15A4, FKBP1A, BOP1, DNA2,
PRPF4, KLRG1, RXYLT1, OTUB2, MYB, MDK, SDC1, SNAPC5, PIF1, EXOSC2, SF3A3, RIPOR1, ANKRD31, G0S2, NUP155, EGFLAM, FKBPL, GFOD2, GTSE1, RIMKLA, KCNJ11, CENPU, PSMG3, NUP35, WNT10B,
PRKCQ, POLD3, CORO1A, OR2W3, CFAP119, CSE1L, FHL2, KIF18B, RASGRP2, KLC3, DRAXIN, EIF3F, SCRN1, NOP56, TMSB15A, RACGAP1, KLHL14, SMIM3, DCLRE1B, DHX40, SH3BP4, TNFRSF12A, SGO2, STX11, H3C14,
DCLK1, TIE1, DNAJB5, CPM, TMEM216, CNIH4, THSD1, CHD1, GCSH, VKORC1L1, F2RL1, SCHIP1, RBBP8, WNT5B, ST6GALNAC3, CDC20, CNOT9, SKA3, ETNK2, SETSIP, STAMBPL1, PPP2CA, CIP2A, TFDP3, MAPKBP1,
CCBE1, PTPRN, KDM4D, SLC27A2, HMGA1, HOPX, TPST1, RAB39B, ZNF385B, CNNM4, PSPH, HELLS, CCNB1, FTSJ3, POLA2, TAF5, PLPPR3, AARD, NACC1, EFEMP2, KIF1A, MZT2B, SLC7A2, PYGL, CERS1,
ACP2, SH3BGRL2, CPXM1, FUOM, FLNC, ZFPM2, ZIC1, SSTR2, PSTPIP2, CYP26A1, MTRR, KIF23, SHCBP1, RAD54L, E2F8, RANBP1, UAP1, PPME1, PTTG2, CHST6, ELK3, ANKRD40, PKP2, HOXC4, TGFBR1,
SORD, ADGRB2, ACD, TUBB6, ALDH2, GUF1, PRR11, HS3ST3B1, RUVBL1, PHKA1, UNG, HAND2, BIRC5, LONRF1, CEP85, CAMKV, H1-10, NCAPH, CAMK4, APC2, SCLT1, LRRC3, CHRDL1, MARCHF3, ANKRD16,
SMARCC1, GUCA1B, STYK1, H1-3, EYA1, TRAK2, DUSP9, BOLA3, BMP6, ULBP3, UBE2T, ZDHHC13, PPP2R2A, AGAP2, PRDM1, NDC80, ATAD5, CANT1, PHF21B, NUTF2, IL18R1, LRCH2, HIP1, CDKL5, GDA,
WDR43, LRRC20, FAM89A, KCNS3, RNPEP, CCDC88A, MTBP, SIMC1, H4C16, TIPIN, BRI3BP, BCAT1, MMD, BATF3, PIANP, ASF1B, FSD1, RAB23, ARHGEF39, MTERF3, H4C14, MAD2L1, FANCG, MCM7, PAQR4,
DIPK1B, ARHGAP11A, S1PR3, CCDC85A, OLA1, MGAT3, NXPH2, DNAJC18, SMIM14, NEK7, FOSL1, MXRA7, SMTN, CCNA1, FRMD6, DSCC1, SAMD3, GXYLT1, ZNF582, MRM3, PDE7A, RBPJ, SNAPC1, SMAD5, DZIP1L,
CHST5, DEGS1, SORT1, ITGB3, ANLN, SLC2A1, DISC1, DHFR2, ERCC6L, CSPG5, SEC13, MPDU1, FOXF1, LEF1, SLFN12L, EFNA5, RPS10, CEP78, SGO1, MOCS1, C1QTNF2, MTCL2, CDKN1A, SHARPIN, RASSF2,
TUBA1B, HEG1, KIF20A, LDB2, DOC2A, CENPV, LGI2, ULBP1, ZNF367, BCL11A, H4C3, TSHZ1, TCF19, ASPM, MID1IP1, TMEM107, DDN, CXCR4, FBXO5, MYH10, SRSF12, ATF7IP2, TMEFF1, RUMY2, KDM4F,
SPCS3, POLE2, HMGB3, NABP2, PRELID2, FAABTP, GLI1, GET1, RFX3, FABP5P3, CD200, RUMY1, GNB3, GRSF1, AMOT, HIPK1, OPRK1, NARS2, ERBIN, EXOSC8, GEM, BNIP3, GOT2, MCM2, HSD17B7,
SEPTIN3, PLK1, FYCO1, TSPYL4, MYH15, KIT, JAKMIP2, DBF4, STC2, CHRD, ZNG1B, GPR3, VIM, ATMIN, CIAO2B, CHST14, NUP43, TMEM218, MTFR2, NDRG4, PRDM4, SRM, CDCA2, PPIL1, ALCAM,
PRSS12, ICMT, MARCKS, REPS2, EXOSC5, RAC1, DPF3, TMEM98, CRMP1, MAGEA3, NOL4, DENND10, MNS1, CAV2, PEA15, FHL1, MXD3, MMAB, CEP43, MCM6, CKS2, ZFP82, GALNT16, IKZF4, SLC39A14,
NPNT, DDAH1, GPSM3, RTKN2, TEAD1, CHN1, RNF150, MAGEA1, SEMA4G, ALYREF, MOB4, CENPK, HFM1, EFCAB10, DTX4, PRIM1, PLEKHO1, P3H3, SIX1, TRIM59, BUB1B, CDCA3, DOK1, TICRR, TMEM121,
MAGEA8, LYAR, DLGAP5, CEBPG, NRGN, HSPA2, FDXACB1, MYLK, XRCC2, IQGAP3, SKP2, TMEM200B, VAPA, SPIN4, MESP1, XRCC3, H2AC8, FRMPD3, VEPH1, SEMA4D, KCTD9, RIMS3, DAB2, TMEM60, TUBB2B,
SP140, MARCHF4, MLKL, CDCA5, MCOLN2, SHISA8, RBMX, H4C15, STON1, GPM6B, HPCAL4, INAFM2, TMEFF2, H2AC21, AFDN, PIGA, PIMREG, PEX19, NSUN7, FRMD5, RAD51AP1, GFI1, TBP, ARPC1A, FDFT1,
NUDT10, AZIN2, GPR137C, NTM, PRXL2B, TGFBRAP1, STARD5, NCAPD3, ZNF775, HMMR, GNAQ, CCN2, EBP, PYCR1, UBE2A, KDM4E, GBX2, CABYR, TBC1D4, DMAC2, STIL, CAV1, KIF4A, RAB9B, PAICS,
AP1G2, MAGEA9B, GPRASP1, SLC13A3, TMEM65, TDRKH, TEX261, PPP1R35, STAC2, SIPA1L3, CARMIL2, LYPD6, PURG, SOAT1, ESPL1, NETO1, RGCC, CENPI, WASF1, AK7, PDE4A, SRP68, RAB26, PARN, CXXC5,
PBX3, AFAP1L1, AK2, CTXN1, USP44, RBM20, ELAVL1, ARL2, OPN3, H1-2, LARGE2, SERTAD4, SAP30, DSN1, SCN2A, TXNDC12, AKAP5, TIPE1, CFD, SGSM2, MT2A, IER5, ANP32E, C1QBP, MARCHF9,
WEE1, TFDP1, CCDC88C, NUSAP1, NCAPG2, ZNG1A, KCNMA1, AK4P3, CETN3, ARHGAP31, MOK, ROR2, FBLN1, MAGEA2B, LRRCC1, TPPP3, PTTG1, NPR3, CCDC62, RAD23B, UBE2D2, FAM124A, SINHCAF, BARD1, CCDC74B,
ZNG1F, TMEM200A, SLC6A17, SNTA1, MOCOS, PTK7, DUSP19, ITGA9, TRMT1L, CES3, KIF5C, NHERF2, ENTPD5, GDNF, SMC1A, DENND5A, GINS2, SLC19A2, USP43, CDKN3, H4C12, NUDT16L1, KCTD15, ARL4A, DRP2,
PLAC8, KIF4B, ACAT2, AMDHD1, MKI67, NLGN2, UCK1, FANCC, FAF1, MAP1S, CEP19, MSANTD3-TMEFF1, ADAMTS18, PM20D2, CDK16, SLC39A6, H2BC5, RBP7, RFX2, SERPINB7, WDR76, CCDC138, FGF11, TEDC2, KCTD14,
CDS2, GABBR2, CKAP2L, OSGEPL1, CENPA, NRG1, GPR158, NLRP3, MCAM, RPL7L1, ZBTB8B, SEMA6A, WNT5A, PMP22, CPNE3, HLTF, PPP5C, ACSL4, TNFAIP1, GRK3, MTHFD2, EAF1, RRP1B, ATP1A3, SFRP1,
PPM1E, DYNLT3, CARHSP1, GJA1, SAE1, ZBBX, GINS4, KIF15, FAM131B, NCAPG, ZNG1C, PA2G4, CENPF, DCHS1, PCLAF, RPL17, CDCA7, ISL2, G2E3, CKAP2, PALM3, SHMT2, H2BC26, CCNB3, POMT1,
MAGEA12, FABP5, INSIG1, AHCTF1, EZH2, NHSL2, ORC1, PKMYT1, SUMO1, NFKBIE, EZR, SHISA3, PLAT, MRPS27, SHKBP1, TNC, C1QL4, CD44, TMEM256, ANAPC13, OSBPL6, MON1A, TP53I11, STON2, DENND10P1,
AAK1, CDC45, PDLIM1, PLCB4, XPO7, MAGEA6, NEU3, SPATS2L, CALD1, ROCK2, DDR2, NKX3-1, CDKL1, POP7, RPL39L, SRRM3, TSPAN15, CYB5A, NCALD, EFNB2, BLM, HMGCS1, SLC41A1, COL25A1, UHRF1,
LRRC45, GPD1L, ALDH1A2, KIAA2013, FKBP9, MACIR, MAGEA11, PSAT1, RNF26, SKA1, AP1G1, KIF22, MAGEA9, FRMD4A, MSN, SP140L, EPS8, SLCO4A1, MSX1, ANKRD1, JDP2, TK1, NAV1, NUAK1, H4C1,
MELK, GMNN, ANTXR1, PEAR1, FBXO2, IL27RA, STARD13, ARHGDIB, GPR63, MOGS, KHDRBS3, IPO5, SLC4A7, WWC1, RRAD, GFPT1, SLC25A29, WIF1, IKBIP, CEP55, SSR3, INCENP, FDPS, G6PC3, NEFH,
RAB6B, AATF, PCGF3, VAV3, MYH9, RFX7, PKM, H2AC7, SMIM45, H4C8, PARP1, DERL3, CCNF, FREM2, RND3, DTL, NRN1, NET1, SET, PARM1, CCNA2, FADS1, RGS7, SEMA7A, WDCP,
PRMT5, BNIP3L, EXO1, EDN1, CD40, MPZL1, SOHLH2, STON1-GTF2A1L, PLAU, ERLIN1, SQLE, JCAD, FAM216A, F12, DHCR24, SHB, PNP, RASL11B, MIIP, PPP3CC, OAZ1, TERT, SERTM1, FKBP10, H1-5,
ORMDL2, TBC1D31, TIMM17B, ACBD7, NEGR1, MLLT11, PALLD, VMA21, NT5M, CHAF1B, SIM2, CYP51A1, GORASP2, CRY1, IMPDH2, DOCK2, S1PR5, ATRIP, RNPS1, TROAP, KNSTRN, MAGEA2, CERCAM, TSEN15, UPP1,
IRF2BP2, IRX5, ZEB2, PLEKHA1, WRAP53, SLAIN1, IRF5, SLC16A12, IL12A, NPAS1, UBE2E2, MEIOB, DMC1, HOXC9, ATP12A, GRB14, RSKR, CDC25C, PINX1, GEMIN2, GFRA1, NTNG1, ZNG1E, ITGA4, AURKA,
TTK, ORC2, MTMR1, TOB2, DARS2, ECT2, H4C5, CDK1, H2AZ2, PAK3, TBX1, PTTG3P, PACC1, RFC5, LRRC59, ASRGL1, IGFBP4, UBQLN2, ELOVL6, MSI1, NFATC2IP, ARMH4, CREBL2, ABCB10, IDH1,
BRSK1, GHDC, RTN4IP1, PABPC1L, CDKN2C, SGCB, ABHD15, VAT1L, ETS1, SALL3, FSTL1, CHST7, EIF5A, RMI2, CIAO2A, CDCA8, NKX2-5, TNFRSF11B, DNAJC7, CCNE2, KCNG1, EFNA3, MAGEA4, HASPIN, BAZ1A,
SLC2A4, GTF2H5, MYADM, ZDHHC19, ITGA6, YIPF6, GPC5, MNX1, NSMCE4A, COX20, CARD19, SLC4A8, PAGR1, IQGAP2, ADD3, TACC3, PBK, SYT17, LOXL3, CTNNA1, SOX2, RAB39A, ZNF853, SEC31A, EAF2,
QTGAL, SLAIN2, PSIP1, DIAPH3, KIF14, EXT1, MCM10, TNFRSF9, CD320, CEBPZ, ISYNA1, LIMD2, MND1, ANXA6, CEP97, CISD3, RADIL, KIF26A, DLL3, GAS2L3, TSPO, CDC6, DHFR, GINS1, LRP2,
TMCO6, MAGEA10, GLIPR1, MSMO1, SLC7A5, IFT52, CLSTN3, KHK, NEIL3, DIXDC1, MVK, TMEM39A, TC2N, CREB3L1, SLC25A10, ZMPSTE24, STK17B, HS3ST3A1, TEX19, NDUFV3, PCNA, SLCO4C1, HBQ1, GCH1, RIBC2,
CLIC4, OCLN, FKBP1C, POU3F2, MAP1B, NEURL1B, GIPC3, AKT2, GLDC, MT1X, POLR2H, CCP110, EPOP, XTBD1, PSRC1, UBE2S, TSPAN5, TTC33, EIF5AL1, KDR, NRP2, UBALD2, TUB, REEP2, AK4,
APAF1, EMB, GLS2, ZWINT, PAX6, TYMS, FKRP, TUBB, ARHGAP22, PDE3B, EIF4EBP1, MTX1, ILK, HOXB2, GID8, CLDN10, ARHGAP29, HROB, EFNA4, TBX20, KCNJ8, F2R, FJX1, RUMY3, SRD5A3,
CCDC34, KIFC1, GADD45A, DCTPP1, ESX1, ISG20L2, FASN, SLC30A9, EMP2, H3C13, UBE2E3, KLHL23, CIT, HGH1, IL11, RAPH1, HJURP, UBTD2, ALKBH5, ADAM15, MTHFD1, RNF38, LYRM7, TMEM160, DHTKD1,
SPC25, RAD54B, DCK, CCT2, CYP11A1, CCDC77, CDK2, EMC9, DNAAF2, POC1B, KLF2, NUF2, PTGR3, SP9, CDIN1, MANEAL, RND2, GAMT, MYH3, IL13RA2, FAM107B, SPDL1, FBXO21, GPR19, IQCJ-SCHIP1,
SLC35F1, CMBL, DCLRE1A, PHC1, EME1, FARP2, SNX22, ITGB5, FAM184A, HYLS1, CA2, ZNF579, JAM3, MGAT2, RALGAPA1, TUBG1, WDR54, FZD3, GABRQ, HSD17B6, H4C11, SLFN12, PRRC2A, IGFBP2, SACK1D,
BARHL2, TLCD3A, H2BC13, ATP23, FOXD1, FLT1, LMNB1, GDAP1, LRRIQ3, TOR1A, MIS18BP1, SAA2, SNX5, FBXL7, MCM3, PITX1, CHML, DEPDC1, H4C2, PAK1IP1, WSCD1, PPP4R4, MYPN, GMPR, CDV3,
H2BC18, RCN3, SPA17, PASK, MOB3B, RRM2, NMU, TMPO, DENND2A, AXL, CHCHD3, STARD8, CYFIP2, BCL2, LAMP3, ILF2, POLA1, KCTD12, SERPINA1, VASH2, DNMT3B, CRIP2, KPNA2, IMPA1, NTMT1,
MED30, KCTD19, SSRP1, SPTB, MAPK6, BSPRY, FBXO43, HMGB1, GLO1, DUSP5, REEP1, H3C15, PRR3, CCDC169-SOHLH2, DESI2, ISCA2, CCDC80, CIPC, ABCB4, DLX1, RFC2, MYCBP, DPF1, DPYSL5, SFXN1,
TBCB, PRKCE, SELENON, PTMS, BASP1, SYCE2, TNPO2, NIN, H2AC20, FAM167A, H2AC12, LYPLA2, CSRP1, RPGRIP1L, NEMP2, AURKB, EFNB1, CD24, BUB1, ASTN2, NID2, GADD45B, GDF7, XPNPEP1, POLH,
YBX2, KIF11, TMEM177, FBLL1, PGF, NCAPD2, PSMB7, CDC42EP1, ZNF275, POGLUT3, NEK2, CPT1A, SAMD4B, CCM2L, ZMYM1, CAPN5, NUDT11, RHNO1, SEPHS1, TDP1, LRRC23, TPX2, FBXL14, VGF, SLC33A1,
CHAC2, RABAC1, LETM1, AIF1L, ARHGEF25, KLF5, GPR161, CDH2, DACT3, TOP2A, YWHAZ, DCPS, RUMY4, NCEH1, SMC4, H4C4, PHC2, PKIA, DPYSL3, MORF4L1, SH3BP1, SYNGR3

Gene list: PMC8630011-41420 2021 761 MOESM3 ESM.xlsx-down Genes In shSFTA1P-2-gene
Study: PMC8630011
